# PMC6098222 F2

Organism: Homo sapiens
Source: Enrichr library PFOCR Pathways 2023
Set type: genes read from a pathway figure of a published paper
Resource: https://pfocr.wikipathways.org/

Genes (9):
LTA, MAL, MYD88, NOD2, TAB1, TAB2, TIRAP, TLR2, TRAF6

Study: PMC6098222
